muscle cell of abdominal 1 ventral longitudinal muscle 4
Drosophila melanogaster, FlyBase phenotype annotations (phenotypic class, or the anatomical structure affected)

Any muscle cell (FBbt:00005074) that is part of some abdominal 1 ventral longitudinal muscle 4 (FBbt:00058476).

Identifier: FBbt:00000654
Synonyms: A1 VL4 cell
Parent terms: is a muscle cell of A1-7 ventral longitudinal muscle 4; is a abdominal 1 ventral longitudinal muscle cell; part of abdominal 1 ventral longitudinal muscle 4

Genes whose perturbation gives this phenotype (2):
- numb (numb): numb<1> PMID:8426233
- rho (rhomboid): rho<5> PMID:8426233
